Organism: Homo sapiens
Source: Enrichr library Virus-Host PPI P-HIPSTer 2020
Set type: human proteins that interact, or are predicted to interact, with a virus or viral protein
Resource: http://phipster.org/

Genes (11):
LILRB1, CD8A, NPM1, ARHGEF4, STAT1, SRC, STAT3, SUMO2, FN1, BRCA1, GRB2

Gene set: Coxsackievirus A6 2A protein
